GO term: glutamate 5-kinase activity
Species: Xenopus tropicalis
Database: Gene Ontology annotations
Description: Catalysis of the reaction: L-glutamate + ATP = L-glutamyl 5-phosphate + ADP + H+.
Identifier: GO:0004349
Parent terms: is a phosphotransferase activity, carboxyl group as acceptor; is a amino acid kinase activity
Aspect: molecular function
Evidence codes: IEA electronic annotation

Genes annotated directly (1):
- aldh18a1 (aldehyde dehydrogenase 18 family member A1): enables, IEA
